Estrogens, Conjugated (USP)
Homo sapiens, Harmonizome dataset CTD Gene-Chemical Interactions

Link: http://ctdbase.org/detail.go?type=chem&acc=D004966
Set type: chemical
Association: gene-chemical associations by manual literature curation
Measurement: association by literature curation

Genes (18):
ACE F7 IGF1 BCL2 IL2 CRP VDR CCL2 LHB SERPINE1 CHAT FSHB IGFBP3 PROS1 REN IFNG GH1 IGFALS
